Organism: Homo sapiens
Source: Harmonizome dataset dbGAP Gene-Trait Associations
Set type: trait
Association: gene-trait associations curated from genetic association studies
Measurement: genetic association by data aggregation from genome-wide association and other genetic association studies

Genes (66):
MUC1, TRPM6, SHROOM3, MECOM, PIGH, LUZP2, CCN4, RSPH1, LINC01588, PRMT7, MAGI2, LRRC4C, KIRREL3, DHX33, MX2, CPVL, HPCAL1, GLIS3, GLCE, CNTN6, DOCK1, SLIT3, JPH3, CEP120, RHOBTB2,
INPP5F, SBNO2, PRICKLE2, DTNA, SERAC1, ARID1B, VAT1L, AREG, YPEL2, VPS72, RBM47, SLC37A1, PTPN2, TNFRSF10B, MYO16, NRG3, CSMD1, ETS1, MYO1D, CUX2, MS4A6A, RYR3, PI4KB, SYTL2, ANKS1B,
TM7SF3, NAV3, RASGRF2, FGF14, PTPRT, FBXL21P, BORCS5, TCF12, SEC24D, PRKN, SOAT2, CSRP3, SYNPR, RIN2, PIP5K1A, GLRA3

Gene list: Magnesium
